Organism: Homo sapiens
Source: Enrichr library DisGeNET
Set type: genes associated with a disease
Resource: https://www.disgenet.org

Genes (88):
ABCB1, ABO, ACKR1, ADAMTS13, ADRB2, AGRP, ANGPT2, APOBEC3B, ARTN, CASZ1, CCL5, CD14, CD27, CD36, CHI3L1, CLEC11A, CNTNAP1, CR1, CREBBP, CRP, CX3CL1, CYBB, CYP2C8, DHFR, DNAH8,
ENOSF1, F3, FAS, FCGR2A, FCGR2B, FCGR2C, FCGR3A, FCGR3B, FOXP3, G6PD, GNLY, GSR, HAMP, HBB, HBE1, HLA-B, HLA-DRB1, HMOX1, HP, HPX, ICAM1, IFNG, IFNGR1, IGHG3, IL10,
IL18, IL1B, IL1RN, IL2, IL21, IL3, IL4, IL7R, IRF7, ISYNA1, LMLN, MBL2, MECP2, MIF, MMP9, MSMB, MST1, NCF1, NOS1, NOS2, PECAM1, PPIG, PTGS2, RECQL4, SELE,
SMARCB1, SPEN, TAC1, TBC1D9, TGFB2, THBD, TLR1, TLR4, TLR9, TMPRSS13, TNF, TRAP, YWHAE

Set: Malaria, Falciparum
